Disease: Brugada syndrome 8
Species: Danio rerio
Database: Alliance of Genome Resources disease annotations
Description: A Brugada syndrome that has material basis in heterozygous mutation in the HCN4 gene on chromosome 15q24.
Identifier: DOID:0110225
Synonyms: BRGDA8
Parent terms: is a Brugada syndrome
Evidence codes: IEA electronic annotation

Associated genes (2):
- hcn4l (hyperpolarization activated cyclic nucleotide-gated potassium channel 4l): implicated via orthology, IEA based on HCN4 (Hsa)
- hcn4 (hyperpolarization activated cyclic nucleotide gated potassium channel 4): implicated via orthology, IEA based on HCN4 (Hsa)
